microRNA set: Central nervous system lymphoma
Species: Homo sapiens
Database: miEAA, MNDR precursor

microRNAs (4):
hsa-mir-193b, hsa-let-7g, hsa-mir-145, hsa-mir-214
